Organism: Homo sapiens
Source: miEAA, miRWalk Pathways mature

microRNAs (61):
hsa-miR-423-3p, hsa-miR-331-3p, hsa-miR-26a-5p, hsa-miR-30b-5p, hsa-miR-1229-3p, hsa-miR-181a-5p, hsa-miR-125a-5p, hsa-miR-9-5p, hsa-miR-183-5p, hsa-miR-101-3p, hsa-miR-92b-3p, hsa-miR-378a-5p, hsa-miR-18a-3p, hsa-miR-155-5p, hsa-miR-7-5p, hsa-miR-210-3p, hsa-miR-24-3p, hsa-miR-146b-5p, hsa-miR-98-5p, hsa-miR-145-5p, hsa-miR-128-3p, hsa-miR-21-5p, hsa-miR-15b-5p, hsa-miR-149-5p, hsa-miR-338-3p,
hsa-miR-132-3p, hsa-miR-1-3p, hsa-miR-1260b, hsa-miR-222-3p, hsa-miR-744-5p, hsa-miR-615-3p, hsa-miR-324-5p, hsa-miR-374b-5p, hsa-let-7d-5p, hsa-miR-877-3p, hsa-miR-335-5p, hsa-miR-375-3p, hsa-miR-449c-5p, hsa-miR-186-5p, hsa-miR-215-5p, hsa-miR-106b-5p, hsa-miR-296-3p, hsa-miR-142-3p, hsa-miR-27a-3p, hsa-let-7b-5p, hsa-miR-484, hsa-miR-103a-3p, hsa-miR-192-5p, hsa-miR-100-5p, hsa-miR-26b-5p,
hsa-miR-16-5p, hsa-miR-320a-3p, hsa-miR-125b-5p, hsa-miR-877-5p, hsa-miR-10a-5p, hsa-miR-423-5p, hsa-miR-15a-5p, hsa-miR-193b-3p, hsa-miR-1226-3p, hsa-miR-124-3p, hsa-miR-30a-5p

microRNA set: hsa00564 Glycerophospholipid metabolism
